Prolactin Signaling Pathway
Homo sapiens, miEAA, miRPathDB WikiPathways mature

microRNAs (91):
- hsa-miR-7973
- hsa-miR-27a-3p
- hsa-miR-200a-3p
- hsa-miR-199a-5p
- hsa-miR-455-5p
- hsa-miR-585-3p
- hsa-miR-105-5p
- hsa-miR-30c-5p
- hsa-miR-4789-5p
- hsa-miR-146a-5p
- hsa-miR-184
- hsa-miR-125b-5p
- hsa-miR-6834-5p
- hsa-miR-497-5p
- hsa-miR-182-3p
- hsa-miR-4480
- hsa-miR-7-5p
- hsa-miR-196b-3p
- hsa-miR-668-3p
- hsa-miR-223-3p
- hsa-miR-148a-3p
- hsa-miR-23a-3p
- hsa-miR-124-3p
- hsa-miR-1255a
- hsa-miR-143-3p
- hsa-miR-1178-3p
- hsa-miR-126-3p
- hsa-miR-429
- hsa-miR-3157-5p
- hsa-miR-1181
- hsa-miR-1268a
- hsa-miR-34a-5p
- hsa-miR-584-5p
- hsa-let-7a-5p
- hsa-miR-138-5p
- hsa-miR-4632-3p
- hsa-miR-224-5p
- hsa-miR-16-5p
- hsa-miR-1225-5p
- hsa-miR-203a-3p
- hsa-miR-221-3p
- hsa-miR-451a
- hsa-miR-4720-3p
- hsa-miR-145-5p
- hsa-miR-22-3p
- hsa-miR-34b-3p
- hsa-miR-378a-3p
- hsa-miR-6068
- hsa-miR-29a-3p
- hsa-miR-155-5p
- hsa-miR-365a-3p
- hsa-miR-6718-5p
- hsa-miR-125a-5p
- hsa-miR-494-3p
- hsa-miR-5581-3p
- hsa-miR-205-5p
- hsa-miR-196b-5p
- hsa-miR-6859-3p
- hsa-miR-490-5p
- hsa-miR-128-3p
- hsa-miR-135a-5p
- hsa-miR-487a-3p
- hsa-miR-33a-5p
- hsa-miR-33b-5p
- hsa-miR-30a-5p
- hsa-miR-1268b
- hsa-miR-23b-3p
- hsa-miR-141-3p
- hsa-miR-6846-3p
- hsa-miR-9-3p
- hsa-miR-5089-3p
- hsa-miR-572
- hsa-miR-542-3p
- hsa-miR-371b-3p
- hsa-miR-6759-3p
- hsa-miR-503-3p
- hsa-miR-422a
- hsa-let-7c-5p
- hsa-miR-4643
- hsa-miR-550a-3p
- hsa-miR-19a-3p
- hsa-miR-29b-3p
- hsa-miR-200c-3p
- hsa-miR-1255b-5p
- hsa-miR-203b-5p
- hsa-miR-15b-5p
- hsa-miR-6826-5p
- hsa-miR-21-5p
- hsa-miR-193a-3p
- hsa-miR-139-5p
- hsa-miR-101-3p
